Organism: Danio rerio
Source: Gene Ontology annotations
Aspect: biological process
Evidence codes: IEA electronic annotation

Genes annotated directly (2):
- mars2: involved in, IEA
- mars1: involved in, IEA

Further genes annotated to more specific terms (1):
- gtpbp3 (GTP binding protein 3, mitochondrial)

GO term: methionyl-tRNA aminoacylation
The process of coupling methionine to methionyl-tRNA, catalyzed by methionyl-tRNA synthetase. The methionyl-tRNA synthetase is a class-I synthetase. The activated amino acid is transferred to the 2'-OH group of a methionine-accetping tRNA. The 2'-O-aminoacyl-tRNA will ultimately migrate to the 3' position via transesterification.
Identifier: GO:0006431
Parent terms: is a tRNA aminoacylation for protein translation
Child terms with annotated genes: mitochondrial methionyl-tRNA aminoacylation (1)
